Organism: Homo sapiens
Source: miEAA, GO Annotations indirect mature

microRNAs (3):
- hsa-miR-126-5p
- hsa-miR-375-3p
- hsa-miR-4795-3p

microRNA set: antigen processing and presentation of exogenous antigen (GO:0019884)
